Set: PIK3CA
Species: Homo sapiens
Database: Harmonizome dataset Hub Proteins Protein-Protein Interactions
Description: phosphatidylinositol-4,5-bisphosphate 3-kinase, catalytic subunit alpha. Phosphatidylinositol 3-kinase is composed of an 85 kDa regulatory subunit and a 110 kDa catalytic subunit. The protein encoded by this gene represents the catalytic subunit, which uses ATP to phosphorylate PtdIns, PtdIns4P and PtdIns(4,5)P2. This gene has been found to be oncogenic and has been implicated in cervical cancers. [provided by RefSeq, Jul 2008] (NCBI Entrez Gene Database, 5290)
Link: http://www.ncbi.nlm.nih.gov/gene/5290
Set type: hub protein
Association: protein-hub protein associations from aggregated protein-protein interaction data
Measurement: association by data aggregation

Genes (121):
- VAV1 (vav guanine nucleotide exchange factor 1)
- TPM1 (tropomyosin 1)
- HSP90AA1 (heat shock protein 90 alpha family class A member 1)
- ITK (IL2 inducible T cell kinase)
- KIT (KIT proto-oncogene, receptor tyrosine kinase)
- YWHAB (tyrosine 3-monooxygenase/tryptophan 5-monooxygenase activation protein beta)
- SRC (SRC proto-oncogene, non-receptor tyrosine kinase)
- JAK3 (Janus kinase 3)
- IRS2 (insulin receptor substrate 2)
- RAC2 (Rac family small GTPase 2)
- UFD1 (ubiquitin recognition factor in ER associated degradation 1)
- IL3 (interleukin 3)
- PECAM1 (platelet and endothelial cell adhesion molecule 1)
- PIK3R1 (phosphoinositide-3-kinase regulatory subunit 1)
- INSRR (insulin receptor related receptor)
- PIK3R3 (phosphoinositide-3-kinase regulatory subunit 3)
- SGK1 (serum/glucocorticoid regulated kinase 1)
- ATR (ATR checkpoint kinase)
- RAC3 (Rac family small GTPase 3)
- CBL (Cbl proto-oncogene)
- TEC (tec protein tyrosine kinase)
- GAB1 (GRB2 associated binding protein 1)
- SH3KBP1 (SH3 domain containing kinase binding protein 1)
- GNB2 (G protein subunit beta 2)
- GNAI1 (G protein subunit alpha i1)
- FER (FER tyrosine kinase)
- RPS6KB1 (ribosomal protein S6 kinase B1)
- SYK (spleen associated tyrosine kinase)
- IRS4 (insulin receptor substrate 4)
- CTNNB1 (catenin beta 1)
- ITIH1 (inter-alpha-trypsin inhibitor heavy chain 1)
- GABRB1 (gamma-aminobutyric acid type A receptor subunit beta1)
- TUBA1A (tubulin alpha 1a)
- NHERF1 (NHERF family PDZ scaffold protein 1)
- DNAJB6 (DnaJ heat shock protein family (Hsp40) member B6)
- INSR (insulin receptor)
- DDX5 (DEAD-box helicase 5)
- PTK2 (protein tyrosine kinase 2)
- WAS (WASP actin nucleation promoting factor)
- MAP2K1 (mitogen-activated protein kinase kinase 1)
- GAB4 (GRB2 associated binding protein family member 4)
- IRS1 (insulin receptor substrate 1)
- MET (MET proto-oncogene, receptor tyrosine kinase)
- KDR (kinase insert domain receptor)
- KRAS (KRas proto-oncogene, GTPase)
- FTL (ferritin light chain)
- CD19 (CD19 molecule)
- DGKZ (diacylglycerol kinase zeta)
- YWHAZ (tyrosine 3-monooxygenase/tryptophan 5-monooxygenase activation protein zeta)
- NRAS (NRAS proto-oncogene, GTPase)
- TOM1L1 (target of myb1 like 1 membrane trafficking protein)
- ESR1 (estrogen receptor 1)
- EIF2AK1 (eukaryotic translation initiation factor 2 alpha kinase 1)
- EGFR (epidermal growth factor receptor)
- PDPK1 (3-phosphoinositide dependent protein kinase 1)
- GAB2 (GRB2 associated binding protein 2)
- VARS2 (valyl-tRNA synthetase 2, mitochondrial)
- GRB2 (growth factor receptor bound protein 2)
- HCST (hematopoietic cell signal transducer)
- ARHGEF1 (Rho guanine nucleotide exchange factor 1)
- RRAS (RAS related)
- PDGFRA (platelet derived growth factor receptor alpha)
- GRB10 (growth factor receptor bound protein 10)
- SYN1 (synapsin I)
- JAK2 (Janus kinase 2)
- ERBB2 (erb-b2 receptor tyrosine kinase 2)
- FLT4 (fms related receptor tyrosine kinase 4)
- ADAP1 (ArfGAP with dual PH domains 1)
- NTRK1 (neurotrophic receptor tyrosine kinase 1)
- EZR (ezrin)
- NOTCH1 (notch receptor 1)
- PDK1 (pyruvate dehydrogenase kinase 1)
- SQSTM1 (sequestosome 1)
- GRIN2B (glutamate ionotropic receptor NMDA type subunit 2B)
- ATP5IF1 (ATP synthase inhibitory factor subunit 1)
- ACTG1 (actin gamma 1)
- LCK (LCK proto-oncogene, Src family tyrosine kinase)
- NEDD9 (neural precursor cell expressed, developmentally down-regulated 9)
- RPS20 (ribosomal protein S20)
- PTPN11 (protein tyrosine phosphatase non-receptor type 11)
- RAC1 (Rac family small GTPase 1)
- IGF1R (insulin like growth factor 1 receptor)
- TEK (TEK receptor tyrosine kinase)
- GNAI2 (G protein subunit alpha i2)
- TICAM1 (TIR domain containing adaptor molecule 1)
- SHC1 (SHC adaptor protein 1)
- GRIN1 (glutamate ionotropic receptor NMDA type subunit 1)
- NHERF2 (NHERF family PDZ scaffold protein 2)
- HRAS (HRas proto-oncogene, GTPase)
- GHR (growth hormone receptor)
- GSN (gelsolin)
- RASD2 (RASD family member 2)
- CBLB (Cbl proto-oncogene B)
- ICOS (inducible T cell costimulator)
- MRAS (muscle RAS oncogene homolog)
- RHOB (ras homolog family member B)
- FGFR1 (fibroblast growth factor receptor 1)
- CD28 (CD28 molecule)
- PRKCD (protein kinase C delta)
- ERBB3 (erb-b2 receptor tyrosine kinase 3)
- YWHAH (tyrosine 3-monooxygenase/tryptophan 5-monooxygenase activation protein eta)
- FLT3 (fms related receptor tyrosine kinase 3)
- SH2B3 (SH2B adaptor protein 3)
- FLT1 (fms related receptor tyrosine kinase 1)
- MAP2K2 (mitogen-activated protein kinase kinase 2)
- TXK (TXK tyrosine kinase)
- APLP2 (amyloid beta precursor like protein 2)
- FGFR2 (fibroblast growth factor receptor 2)
- PIK3R2 (phosphoinositide-3-kinase regulatory subunit 2)
- RASGRP3 (RAS guanyl releasing protein 3)
- ZAP70 (zeta chain of T cell receptor associated protein kinase 70)
- JAK1 (Janus kinase 1)
- GNAI3 (G protein subunit alpha i3)
- AMBP (alpha-1-microglobulin/bikunin precursor)
- TYK2 (tyrosine kinase 2)
- PDGFRB (platelet derived growth factor receptor beta)
- RRAS2 (RAS related 2)
- APPL1 (adaptor protein, phosphotyrosine interacting with PH domain and leucine zipper 1)
- PFN1 (profilin 1)
- ANAPC7 (anaphase promoting complex subunit 7)
- GNAQ (G protein subunit alpha q)
